amyotrophic lateral sclerosis type 2
Homo sapiens, Rat Genome Database disease ontology annotations

An amyotrophic lateral sclerosis that has material basis in mutation in the alsin gene on chromosome 2.

Identifier: DOID:0060194
Synonyms: ALS2; amyotrophic lateral sclerosis 2; AMYOTROPHIC LATERAL SCLEROSIS TYPE 2, JUVENILE; juvenile amyotrophic lateral sclerosis 2
Parent terms: is a Juvenile Amyotrophic Lateral Sclerosis
Evidence codes: EXP inferred from experiment; IAGP association of genotype and phenotype

Genes annotated directly (1):
- ALS2 (alsin Rho guanine nucleotide exchange factor ALS2): EXP from CTD; IAGP from ClinVar; IAGP from OMIM; 5 more
